RPS6KA4 (ribosomal protein S6 kinase A4)
Homo sapiens, KEA3, prePPI library

Content: binding partners predicted by PrePPI

Interacting proteins (512):
MAP3K2, LTK, NEK4, BMPR1A, DCLK3, ULK4, DCLK2, EGFR, RYK, IGF1R, PDGFRB, MAPK15, STK24, POMK, SOCS1, CSNK1D, TNK1, NEK8, GNB2, CDC42BPB, PRKCH, FGFR1, GNAO1, CDKN2A, GRM1,
MAP3K12, RPS6KB2, COQ8B, DDR1, PKN2, GNA12, CCNE1, SHC1, AKT2, CAMK2B, MARK4, STK32A, CSNK1E, CDK13, BRSK1, EPHA1, DYRK3, PRKCG, AURKB, CDC5L, MAPKAPK5, EML2, SPEG, ERN1, KALRN,
PAK1, APP, MAP4K5, EIF3B, CCNB1, GNA11, MAP3K3, MESD, SCYL1, INF2, PKN3, RPS6KA1, TIE1, CDK9, NYAP1, STK32B, SIK1, SIK3, ASPG, OBSCN, RND1, CSNK1A1, LCK, TTBK2, PRKACA,
RET, CAMK2D, SGK2, PHKG2, GRK6, ZAP70, PKMYT1, ALK, INSR, NEDD4, KATNB1, CHUK, PAK3, CSF1R, YWHAG, DGKZ, RPS6KB1, MAP2K1, ANKRD33B, NIM1K, RPS6KA4, PRKG2, CHEK1, POC1A, PKM,
MAPK13, GSK3A, MAP3K11, MAP2K3, CAMTA2, ASZ1, PRKACB, ILK, SFN, AAK1, DYRK1B, YWHAE, MAP3K19, CDK16, ERBB4, TEC, GNA13, PRAG1, TRIB3, NOTCH1, FES, RPS6KA6, ANKS3, CSNK2A1, RIPK1,
MAP3K8, CASK, BCORL1, ESPN, CAMK1G, RND2, MYLK, PRKACG, MAPKAPK3, GUCY2D, MAST2, PPP1R27, DYRK1A, ROCK2, CREB1, CDC42BPA, EPHB1, CCND3, PACSIN1, PRKCQ, PLK3, DLG3, PRKD3, ROCK1, ULK3,
LMTK2, INSRR, PRKCB, MAST4, FGFR4, FGFR2, CDK4, DNAI2, ANKRD65, CDK1, JAK3, PAK6, CDKL4, STRN4, CDK10, TAOK2, GNA14, GRK5, MAPK1, SBK1, PKN1, CSNK2A3, HIPK2, FBXW5, CTNNB1,
PLK5, ERBB3, IBTK, NEK3, REM1, PTK6, DAPK3, ASB10, MAP2K2, SGK3, NOTCH4, PLK2, RAF1, CDK5R2, PIM1, MAP3K21, MAP3K7, DAPK2, NEK10, STK38, RPS6KA2, STK38L, MAPKAPK2, CDKL2, RHOBTB2,
MAPK4, PRKAA1, TRIM28, MAST3, NKIRAS2, CCNP, SORBS3, HIPK1, CAMK2G, CDK15, GIT1, GRK2, ABTB2, CASKIN2, GNB1, NUAK2, CAMK2A, GAK, MASTL, STK4, CCND1, JAK2, IRS1, NTRK1, STAT1,
NEK9, TRIB2, CDK3, STKLD1, NEK6, GMIP, AURKA, ANKRD34A, MERTK, MADD, CCNA2, TGFBR1, EP300, RAB1B, YWHAQ, STK10, SRPK2, RHOG, MAP3K5, MAFF, DBNL, UHMK1, EPHB4, PSKH2, PAK2,
IRAK4, PRKCE, ERBB2, NEK11, CAMK1D, DMPK, PRKCI, MAP4K1, TRIB1, WNK3, SNW1, MAPK11, MAP3K6, RIPK3, ANKRD54, MAPK12, BMX, MAK, ABL2, MAP3K10, EPHB2, PRKAA2, STK33, CDK5R1, MSN,
MAP3K14, AKT1, PRKG1, GRK4, GNAS, CLK4, ANKRD24, EPHB3, FZR1, GRK1, MAP2K7, VCP, MAP4K2, JAK1, CCNF, HIPK3, ITK, TEX14, IKBKE, MKNK2, AMHR2, ATF1, CDK6, ANKK1, PHLDA3,
MINK1, CAMKK2, CSNK2A2, MAP2K6, SYK, RIPK2, AKT3, TESK1, PPP1R12C, SRMS, FPGS, TSSK6, TGFBR2, ARRB2, NFKB2, MAPK8, MOS, CSNK1G1, FYN, NLK, EPHA2, NRBP1, MARK2, MIB2, RNF31,
PSKH1, ANKRD52, TLK2, IRAK1, PRKAR1B, YWHAH, STK3, CDKL3, HECW2, HIPK4, RNF2, NOTCH3, PLA2G6, PRKD1, STK40, CDK14, RHOC, DUSP10, STK39, HCK, HMGN1, EPHA8, DYRK2, TYK2, RAB6C,
ARAF, TRAF2, VRK1, CSK, SGK1, CDK5, SIK2, MAPK8IP3, LATS1, MYLK2, EPHA6, PPP1R12B, STK36, YWHAZ, KSR1, LRRK1, MAPK3, PRKCZ, GNAI2, STK32C, RIN1, IKBKB, LIMK1, ABL1, MELK,
PRKY, FLNA, PRKCA, PIK3R4, CIT, GUCY2F, PEAK1, BTK, LMTK3, PAK4, SBK2, VRK3, ASB12, BRSK2, BAG3, TSSK1B, MAPK6, PRKAR2A, WNK2, TAOK1, PDPK1, ASB6, TSSK2, CHEK2, EZR,
OXSR1, MAP4K4, BRAF, KDM4B, CAMKV, MAST1, LIMK2, DYRK4, PIM3, CAMK4, PRKAR2B, TRIO, PRKCD, ANKRD9, AXL, CDKL5, RHOF, DDR2, ROR1, CSNK1A1L, FEM1A, ACVR1C, GSK3B, TAOK3, PLK1,
CAMK1, ANKRD42, TNK2, CAPN1, SOCS3, DAPK1, SRPK1, PDGFRA, PTK2B, LATS2, PRKD2, NSMAF, CDC42BPG, HGS, HRAS, KSR2, PAK5, HDAC1, BMPR1B, TSSK3, RPS6KL1, MAP3K4, GNAT1, PPP1R16A, PRKX,
ESPNL, CDKL1, CAMKK1, FOS, TLK1, STK11, SLK, CDK18, GRB2, STK17B, ULK1, LHX5, SQSTM1, PNCK, MST1R, RELA, YWHAB, ERN2, PHKG1, IRAK2, RPS6KC1, NUAK1, MATK, RIOK3, MAP3K20,
MAPK14, SRC, SMG5, AURKC, LYN, GRK7, RAB12, SCYL2, ULK2, STK31, MAPK7, MKNK1, STK25, STAT3, ASB1, NTRK2, GNB5, NFKBID, SRPK3, RPS6KA3, CDK2, MARK3, FGFR3, CLK2, NCOR2,
NPR1, ANKRD37, CSNK1G2, CSNK1G3, SNRK, RHOA, EPHA10, CDC37, MAP3K13, DDX42, BMPR2, SH3KBP1
